response to acetaldehyde
Rattus norvegicus, Gene Ontology annotations

Any process that results in a change in state or activity of a cell or an organism (in terms of movement, secretion, enzyme production, gene expression, etc.) as a result of an acetaldehyde stimulus.

Identifier: GO:1905640
Parent terms: is a response to oxygen-containing compound
Child terms with annotated genes: cellular response to acetaldehyde (7)
Aspect: biological process
Evidence codes: IEP expression pattern

Genes annotated directly (1):
- Prss1 (serine protease 1): involved in, IEP PMID:2422952

Further genes annotated to more specific terms (7):
Col1a1 Mapk14 Actg2 Il6 Tgfbr2 Timp1 Tgfb1
